Transcription factor: NFIB (nuclear factor I B)
Species: Homo sapiens
Database: ChEA3 tissue library, all tissues
Content: genes co-expressed with the factor in samples of this tissue

Co-expressed genes (300):
BCL11A, NFIA, NEUROD6, SLC24A2, AMER2, BCL11B, SOX5, NUDT3, RUNX1T1, CTTNBP2, RP11-258C19.4, DAB1, ADD2, THSD7A, CDH7, DPYSL2, RP11-212F11.1, RP11-545E8.1, MYT1L, CACNA1E, SOX4, KCNQ3, NBEA, PLPPR1, LRRTM4,
TACR1, AC000041.10, AKT3, LRRC1, XPR1, RP11-708L7.7, PTBP2, CNTNAP2, CPNE6, GRIA1, SHISA2, OPCML, POU5F1P6, AC007326.9, LMO3, PHACTR3, SUGT1, C3orf70, CSRP2, DCX, RP11-466G12.2, ST6GAL2, SOX11, ZFPM2, ZNF300P1,
OGA, GRIK3, RP11-382D8.3, HECW1, CEP15, CYRIA, RANP5, RP11-335E14.1, DSCAML1, PRKCA, SBNO1, MARCHF6, ZFP1, KNCN, GPR161, AK3P3, FAM117B, FOXG1, GPR156, WNK3, CA10, SDR16C6P, EPHA7, GPR12, RP11-115C21.4,
MTND1P32, MYNN, NOL4L, FAM171B, SEMA3A, USP3, MPPED1, MAP2, TRMT9B, MAP1B, LCOR, PDE1A, RP11-409K15.1, CBX5, RBPJ, MSRA, TIAL1, RP4-635E18.9, ZIM2, TAS2R13, CDH6, SGPL1, LDHAP4, NDST4, SYN3,
EPHA5, PPP2R2B, STMN1, MDGA2, TIAM2, ZNF699, NYAP2, TTC3, RP11-296O14.2, ETNK1, TBC1D24, SLC6A15, CH17-140K24.8, TCF4, FAT4, NTRK3, GRIA3, ARID2, FAM110B, AKAP9, SETBP1, NHSL1, VN1R76P, KRT8P43, NREP,
SLC44A5, OSBPL9P4, RP11-455G16.1, TP53BP1, ZNF84, ANKRD20A19P, RP4-669P10.19, SRSF6, PGAP1, ST18, PHF24, KLHL28, PTPRD, DLGAP1, ZNF827, LRRC37A2, MARK1, PUM2, TULP4, PPFIA2, GRIP1, ANKRD45, RP11-517P14.7, EFR3B, PABPC1P11,
LIMCH1, ADNP, NCAM1, DHX36, RGS7, BTNL2, MLLT3, KLF7, KCNV1, HNRNPA3P11, ZBTB18, ELMOD1, BEND6, SLITRK1, RP11-180P8.5, RNF182, RP11-203I2.2, ALDH8A1, TSC1, GAPDHP55, ZNF286B, GRIA2, RIMKLB, RP11-697H9.5, TUBA1A,
RPL31P58, ZEB2, PDS5B, CORO2B, ANKRD10, SSBP2, WI2-89927D4.1, UBR3, KAZN, CEP89, PPP3CA, BICD1, ADAMTS3, ZNF605, ZFP82, HCRTR2, BTF3P12, POGZ, HAUS1P3, SHTN1, ATRX, AL365202.1, NUAK1, SRGAP2B, RPL23AP94,
DNAH10OS, RP11-574K11.27, ZNF224, NELL1, GRIK2, IFIT6P, ST8SIA1, RP11-539G18.1, JAKMIP2, CASP2, RP11-556O9.4, ADCYAP1R1, USP31, ROBO2, PELI2, KALRN, RPL23AP36, AC007560.1, CSNK1A1P1, USP46, PEG3, MARCKS, MPP3, RASGEF1B, ZNF709,
RP11-113D6.10, ARRDC3, LYSMD1, IGSF21, CDK5R1, ABCD2, RP11-460E7.8, NDUFB5P1, CELF2, AP002962.1, CLCN3P1, HNRNPA0, ZNF433, ZNF197, ZNF559, MAGI2, ZNF286A, ZFP37, NKTR, USP49, SLC25A27, CEP95, CEP97, ANKRD36, HEATR4,
GLYATL1P1, RP11-723O4.3, ANK2, ENAH, ZNF783, PRKY, RP11-288K12.1, ALG1L10P, NLGN1, KLHL24, EML1, KAT6B, RASAL2, NNAT, RP11-347H15.3, NPAP1P3, ZNF480, CTA-963H5.5, CCND2, MEF2C, MECP2, SCAPER, AFDN, FGF12, SRRM4,
RP11-678L1.1, RUFY3, GSTA4, RSF1, RP11-152C15.1, RO60, RP11-280O24.3, RP11-488L18.3, RPSAP43, PCDHB18P, RS1, RAX2, WTAP, EFCAB7, KCTD6, DLG2, GPR21, AFF3, NXNL2, AUTS2, RC3H1, PSMG4, RFPL1, ZNF195, CXADR
